Relations of Homo sapiens IMPDH2 in curated interaction databases, through Pathway Commons

IMPDH2 interacts with AAK1 (BioGRID) [PMID 34079125]; ACAA2 (BioGRID) [PMID 31536960]; ACE2 (BioGRID) [PMID 36057605]; ACLY (BioGRID) [PMID 35831314]; ADPRS (BioGRID) [PMID 26344197]; ADRM1 (BioGRID) [PMID 35831314]; AGR2 (IntAct/BioGRID) [PMID 32296183]; AGTPBP1 (BioGRID) [PMID 34079125]; AHSA1 (BioGRID) [PMID 26693507]; AIFM1 (BioGRID) [PMID 35831314]; AIMP2 (BioGRID) [PMID 35546148]; AKAP9 (BioGRID) [PMID 34079125]; AKT1 (BIND/BioGRID/HPRD) [PMID 10930578]; ALMS1 (BioGRID) [PMID 34079125]; ANKRD55 (BioGRID) [PMID 31620119]; ANKRD9 (IntAct/BioGRID) [PMID 26186194, 28514442, 30293565, 31337707, 33961781]; ANLN (BioGRID) [PMID 31586073]; AP4M1 (IntAct/BioGRID) [PMID 26496610]; API5 (BioGRID) [PMID 26344197]; APIP (IntAct/BioGRID) [PMID 25416956]; ARF1 (BioGRID) [PMID 34079125]; ARF6 (IntAct) [PMID 17353931]; ARHGEF12 (BioGRID) [PMID 34079125]; ASCC3 (BioGRID) [PMID 34079125]; ASF1B (BioGRID) [PMID 35831314].
IMPDH2 interacts with ASH2L (BioGRID) [PMID 35831314]; ASXL1 (BioGRID) [PMID 32683582, 36180891]; ASXL2 (BioGRID) [PMID 36180891]; ASXL3 (BioGRID) [PMID 36180891]; ATG16L1 (BioGRID) [PMID 30196744]; ATG2B (BioGRID) [PMID 34079125]; ATG5 (BioGRID) [PMID 17353931]; ATXN3 (BioGRID) [PMID 30455355]; AURKB (BioGRID) [PMID 31586073]; BAG1 (BioGRID) [PMID 34428256]; BAG2 (BioGRID) [PMID 34079125]; BAP1 (BioGRID) [PMID 35446349]; BCAR3 (IntAct/BioGRID) [PMID 17353931]; BIRC3 (BioGRID) [PMID 30948266]; BMI1 (IntAct) [PMID 34316702]; BRCA1 (BioGRID) [PMID 26831064]; BRD4 (BioGRID) [PMID 32416067]; BRSK1 (IntAct/BioGRID) [PMID 32707033]; BTF3 (BioGRID) [PMID 33644029]; BTRC (BioGRID) [PMID 36199071]; BUB1B (BioGRID) [PMID 34079125]; C1orf198 (BioGRID) [PMID 34079125]; CAPZA1 (BioGRID) [PMID 35831314]; CAPZB (BioGRID) [PMID 35831314]; CARM1 (BioGRID) [PMID 35831314].
IMPDH2 interacts with CC2D1A (BioGRID) [PMID 34079125]; CCDC50 (BioGRID) [PMID 34079125]; CCDC6 (BioGRID) [PMID 35831314]; CCNF (BioGRID) [PMID 36114006]; CCT8 (BioGRID) [PMID 35831314]; CD2AP (BioGRID) [PMID 26344197]; CDK2 (IntAct/BioGRID) [PMID 21319273, 23602568]; CEP44 (BioGRID) [PMID 34079125]; CETN2 (BioGRID) [PMID 26344197]; CFTR (IntAct/BioGRID) [PMID 26618866, 36012204]; CHMP4B (BioGRID) [PMID 26344197]; CIP2A (BioGRID) [PMID 34079125]; CIT (BioGRID) [PMID 31586073]; CLEC16A (BioGRID) [PMID 36538041]; CLK1 (BioGRID) [PMID 26167880]; COLEC10 (HPRD) [PMID 16236267]; COPS5 (IntAct/BioGRID) [PMID 21145461]; COPS6 (IntAct/BioGRID) [PMID 21145461]; COQ8A (IntAct/BioGRID) [PMID 32707033]; CPLANE2 (IntAct/BioGRID) [PMID 25416956, 32296183]; CPSF3 (BioGRID) [PMID 34079125]; CRBN (BioGRID) [PMID 26990986]; CRY1 (BioGRID) [PMID 25756610]; CRYBG3 (BioGRID) [PMID 34079125]; CSDE1 (BioGRID) [PMID 35831314].
IMPDH2 interacts with CTBP1 (IntAct) [PMID 31041561]; CTNNB1 (BioGRID) [PMID 27684187]; CTPS1 (BioGRID) [PMID 26344197]; CUL2 (BioGRID) [PMID 35831314]; CUL3 (IntAct/BioGRID) [PMID 21145461]; CUL7 (BioGRID) [PMID 24711643]; CYLD (BioGRID) [PMID 27591049, 31067453, 34079125]; DCLK2 (IntAct/BioGRID) [PMID 32707033]; DDX39B (BioGRID) [PMID 27684187]; DDX3X (BioGRID) [PMID 26344197]; DHX15 (BioGRID) [PMID 35831314]; DHX40 (BioGRID) [PMID 34079125]; DIP2B (BioGRID) [PMID 34079125]; DISC1 (IntAct) [PMID 31413325]; DLG5 (BioGRID) [PMID 34079125]; DLST (IntAct/BioGRID) [PMID 29128334]; DNAJB11 (BioGRID) [PMID 35831314]; DNAJC3 (BioGRID) [PMID 33957083]; DNM1L (IntAct/BioGRID) [PMID 29128334]; DSP (BioGRID) [PMID 34079125]; DUSP4 (IntAct/BioGRID) [PMID 31980649]; DYNC1H1 (BioGRID) [PMID 35831314]; ECT2 (BioGRID) [PMID 31586073]; EFTUD2 (BioGRID) [PMID 28515276]; EGLN3 (BioGRID) [PMID 26972000].
IMPDH2 interacts with EIF2S3 (BioGRID) [PMID 22863883]; EIF3CL (BioGRID) [PMID 34079125]; EIF4B (BioGRID) [PMID 26344197, 34079125, 35831314]; EIF5A (BioGRID) [PMID 35831314]; EIF6 (IntAct) [PMID 17353931]; ELOB (BioGRID) [PMID 35831314]; ELOC (BioGRID) [PMID 35831314]; EMC1 (BioGRID) [PMID 27342126]; EMC2 (IntAct/BioGRID) [PMID 26496610, 27342126]; EMC4 (BioGRID) [PMID 27342126]; ENOPH1 (BioGRID) [PMID 26344197]; EPHX2 (BioGRID) [PMID 31536960]; ERC1 (BioGRID) [PMID 34079125]; ESR1 (IntAct/BioGRID) [PMID 25604459, 31527615]; EXOC4 (BioGRID) [PMID 34079125]; EZH2 (BioGRID) [PMID 36517590]; FAF1 (BioGRID) [PMID 28443643]; FANCI (BioGRID) [PMID 26344197]; FBXO25 (BioGRID) [PMID 20473970]; FBXO6 (BioGRID) [PMID 22268729]; FCGR1A (BioGRID) [PMID 33961781]; FDPS (BioGRID) [PMID 31536960]; FGD5 (BioGRID) [PMID 33762435]; FLNA (BioGRID) [PMID 35831314]; FN1 (IntAct/BioGRID) [PMID 19738201].
IMPDH2 interacts with FOLR1 (BioGRID) [PMID 22939629, 34185411]; FTSJ1 (IntAct) [PMID 17353931]; FXR1 (IntAct/BioGRID) [PMID 21653829]; FXR2 (IntAct/BioGRID) [PMID 21653829]; G3BP1 (IntAct) [PMID 34901782]; GABARAPL1 (IntAct/BioGRID) [PMID 20562859, 29149599]; GABARAPL2 (IntAct) [PMID 20562859]; GAK (BioGRID) [PMID 34079125]; GATA2 (IntAct/BioGRID) [PMID 35140242]; GATA4 (IntAct/BioGRID) [PMID 35140242]; GBF1 (BioGRID) [PMID 31519766]; GEMIN5 (BioGRID) [PMID 35831314]; GGA3 (BioGRID) [PMID 34079125]; GLI1 (BioGRID) [PMID 31462707]; GLMN (BioGRID) [PMID 26344197]; GMPS (BioGRID) [PMID 26344197]; GNB2 (BioGRID) [PMID 33961781]; GOLGA4 (BioGRID) [PMID 35831314]; GRB2 (IntAct/BioGRID) [PMID 12577067, 19380743]; GSK3B (BioGRID) [PMID 30711629]; GSPT1 (BioGRID) [PMID 35831314]; GTF2I (BioGRID) [PMID 35831314]; H2AC4 (BioGRID) [PMID 34079125]; H2AC8 (BioGRID) [PMID 34079125]; H3C1 (BioGRID) [PMID 34079125].
IMPDH2 interacts with H3C10 (BioGRID) [PMID 34079125]; H3C11 (BioGRID) [PMID 34079125]; H3C12 (BioGRID) [PMID 34079125]; H3C2 (BioGRID) [PMID 34079125]; H3C3 (BioGRID) [PMID 34079125]; H3C4 (BioGRID) [PMID 34079125]; H3C6 (BioGRID) [PMID 34079125]; H3C7 (BioGRID) [PMID 34079125]; H3C8 (BioGRID) [PMID 34079125]; H4C1 (BioGRID) [PMID 34079125]; H4C11 (BioGRID) [PMID 34079125]; H4C12 (BioGRID) [PMID 34079125]; H4C13 (BioGRID) [PMID 34079125]; H4C14 (BioGRID) [PMID 34079125]; H4C15 (BioGRID) [PMID 34079125]; H4C16 (BioGRID) [PMID 34079125]; H4C2 (BioGRID) [PMID 34079125]; H4C3 (BioGRID) [PMID 34079125]; H4C4 (BioGRID) [PMID 34079125]; H4C5 (BioGRID) [PMID 34079125]; H4C6 (BioGRID) [PMID 34079125]; H4C8 (BioGRID) [PMID 34079125]; H4C9 (BioGRID) [PMID 34079125]; HCK (IntAct/BioGRID) [PMID 31980649]; HDAC5 (BioGRID) [PMID 21081666].
IMPDH2 interacts with HDAC6 (BioGRID) [PMID 35676659]; HEATR6 (BioGRID) [PMID 35831314]; HECTD1 (BioGRID) [PMID 33711283, 34079125]; HIBADH (BioGRID) [PMID 31536960]; HLA-C (IntAct) [PMID 17353931]; HLTF (BioGRID) [PMID 33961781]; HNRNPF (BioGRID) [PMID 35831314]; HNRNPK (BioGRID) [PMID 35831314]; HSPA1A (BioGRID) [PMID 34079125]; HSPA1B (BioGRID) [PMID 34079125]; HSPA5 (BioGRID) [PMID 35831314]; HSPA7 (BioGRID) [PMID 34079125]; HSPA8 (BioGRID) [PMID 32687490]; HSPH1 (BioGRID) [PMID 35831314]; HTATIP2 (BioGRID) [PMID 35831314]; HUWE1 (BioGRID) [PMID 25147182]; IGF2BP3 (BioGRID) [PMID 35031058]; IGFBP4 (BioGRID) [PMID 27684187]; IKBKE (IntAct/BioGRID) [PMID 17353931]; IL1F10 (IntAct/BioGRID) [PMID 32296183]; IMPDH1 (IntAct/BioGRID) [PMID 22863883, 22939629, 26186194, 26344197, 28514442, 32296183 and 2 more]; INSIG2 (BioGRID) [PMID 32322062]; INTS13 (BioGRID) [PMID 26344197]; IPO5 (BioGRID) [PMID 35831314]; ITCH (BioGRID) [PMID 35831314].
IMPDH2 interacts with ITFG1 (BioGRID) [PMID 25437307]; JMY (BioGRID) [PMID 34079125]; JUN (IntAct) [PMID 25609649]; KAT6A (BioGRID) [PMID 36180891]; KIAA1217 (BioGRID) [PMID 34079125]; KIF13A (BioGRID) [PMID 34079125]; KIF14 (BioGRID) [PMID 31586073]; KIF15 (BioGRID) [PMID 34079125]; KIF20A (BioGRID) [PMID 31586073]; KIF21A (BioGRID) [PMID 34079125]; KIF23 (BioGRID) [PMID 31586073]; KIF5B (BioGRID) [PMID 35831314]; KIF7 (BioGRID) [PMID 34079125]; KLC1 (BioGRID) [PMID 35831314]; KLF12 (IntAct/BioGRID) [PMID 35140242]; KLF3 (IntAct/BioGRID) [PMID 35140242]; KLF6 (IntAct/BioGRID) [PMID 35140242]; LARP1 (BioGRID) [PMID 35831314]; LDHA (BioGRID) [PMID 31536960]; LGALS9 (BioGRID) [PMID 31995728]; LIMK1 (IntAct/BioGRID) [PMID 32707033]; LLGL2 (BioGRID) [PMID 35831314]; LMBR1L (BioGRID) [PMID 31073040]; LPP (BioGRID) [PMID 34079125]; LRRC31 (BioGRID) [PMID 33005030].
IMPDH2 interacts with LRRC49 (BioGRID) [PMID 34079125]; LRRK2 (IntAct) [PMID 31046837]; MAP1B (BioGRID) [PMID 35777956]; MAP1LC3B (BioGRID) [PMID 29149599, 33545068]; MAP4 (BioGRID) [PMID 35831314]; MAPK10 (IntAct/BioGRID) [PMID 23602568]; MAPK14 (IntAct/BioGRID) [PMID 31980649]; MAPT (IntAct) [PMID 35063084]; MCM2 (BioGRID) [PMID 25963833]; MCMBP (BioGRID) [PMID 35831314]; MDC1 (IntAct/BioGRID) [PMID 29656893]; MED9 (BioGRID) [PMID 27684187]; METTL3 (IntAct/BioGRID) [PMID 29507755]; MLKL (IntAct/BioGRID) [PMID 32707033]; MME (IntAct/BioGRID) [PMID 17342744]; MMGT1 (IntAct/BioGRID) [PMID 26496610, 27342126]; MRTFB (BioGRID) [PMID 34079125]; MSN (BioGRID) [PMID 35831314]; MYC (BioGRID) [PMID 29467282, 35013218, 36424410]; MYO1C (IntAct/BioGRID) [PMID 26496610]; MYO5C (BioGRID) [PMID 34079125]; MYO9A (IntAct/BioGRID) [PMID 32203420]; NAA40 (BioGRID) [PMID 33916271]; NAPA (BioGRID) [PMID 35831314]; NBR1 (BioGRID) [PMID 34079125].
IMPDH2 interacts with NCBP1 (BioGRID) [PMID 26344197, 35831314]; NCBP2 (IntAct) [PMID 32960270]; NDN (IntAct/BioGRID) [PMID 32529326]; NEDD4 (BioGRID) [PMID 26344197]; NES (IntAct/BioGRID) [PMID 26496610]; NFKB1 (IntAct/BioGRID) [PMID 25609649, 35831314]; NIPSNAP2 (BioGRID) [PMID 35831314]; NKX2-1 (BioGRID) [PMID 28192407]; NLRP7 (BioGRID) [PMID 33838681]; NMD3 (BioGRID) [PMID 26344197]; NME1 (IntAct/BioGRID) [PMID 31980649]; NOP9 (BioGRID) [PMID 26344197]; NPM1 (BioGRID) [PMID 23402259]; NR2C2 (BioGRID) [PMID 30463901]; NR4A1 (BioGRID) [PMID 33087562]; NTRK1 (BioGRID) [PMID 25921289]; NUMA1 (BioGRID) [PMID 35831314]; NUP50 (BioGRID) [PMID 26344197]; NUPR1 (BioGRID) [PMID 32780723]; OFD1 (IntAct/BioGRID) [PMID 26638075]; OGA (BioGRID) [PMID 35831314]; OGT (BioGRID) [PMID 32994395]; OTUB1 (BioGRID) [PMID 35831314]; PAGE4 (BioGRID) [PMID 32698014]; PALLD (BioGRID) [PMID 34079125].
IMPDH2 interacts with PARK7 (IntAct/BioGRID) [PMID 29128334]; PARP1 (BioGRID) [PMID 35271311]; PCBP1 (BioGRID) [PMID 27684187]; PCID2 (BioGRID) [PMID 26344197]; PCNA (BioGRID) [PMID 35831314]; PDLIM1 (BioGRID) [PMID 34079125]; PDLIM5 (BioGRID) [PMID 35831314]; PER2 (BioGRID) [PMID 35122331]; PEX14 (IntAct/BioGRID) [PMID 21525035]; PFN2 (BioGRID) [PMID 35831314]; PHKA1 (BioGRID) [PMID 33961781]; PIAS4 (BIND/IntAct/BioGRID/HPRD) [PMID 15383276]; PINK1 (BioGRID) [PMID 31300519]; PIP5K1A (BioGRID) [PMID 33961781]; PLEKHA4 (BioGRID) [PMID 31091453]; PLEKHG6 (IntAct/BioGRID) [PMID 32203420]; POMK (IntAct/BioGRID) [PMID 32707033]; POU6F2 (IntAct/BioGRID) [PMID 32296183]; PPAT (BioGRID) [PMID 26344197]; PPIL4 (BioGRID) [PMID 34079125]; PPP1CB (BioGRID) [PMID 35831314]; PPP2R1A (BioGRID) [PMID 35831314]; PRKAR1A (BioGRID) [PMID 35831314]; PRKAR2A (BioGRID) [PMID 22863883]; PRKCB (IntAct/BioGRID) [PMID 31980649].
IMPDH2 interacts with PRKN (BioGRID) [PMID 24244333, 35256949, 35509820]; PRMT1 (BioGRID) [PMID 34728620]; PRMT3 (BioGRID) [PMID 35831314]; PSMC5 (BioGRID) [PMID 35831314]; PSMD1 (BioGRID) [PMID 34079125]; PSMD10 (BioGRID) [PMID 35831314]; PSMD11 (BioGRID) [PMID 35831314]; PSMD12 (BioGRID) [PMID 34079125, 35831314]; PSMD13 (BioGRID) [PMID 35831314]; PSMD14 (BioGRID) [PMID 35831314]; PSMD3 (BioGRID) [PMID 35831314]; PSMD4 (BioGRID) [PMID 34079125]; PSMD6 (BioGRID) [PMID 35831314]; PSMD7 (BioGRID) [PMID 35831314]; PTCH1 (BioGRID) [PMID 26885983]; PTPN1 (BioGRID) [PMID 35831314]; PTPN23 (BioGRID) [PMID 34079125]; PUSL1 (IntAct/BioGRID) [PMID 26186194, 28514442, 33961781]; RAD50 (BioGRID) [PMID 35831314]; RAF1 (IntAct) [PMID 37045861]; RARA (BioGRID) [PMID 23402259]; RBM39 (BioGRID) [PMID 28302793]; RCC2 (BioGRID) [PMID 35831314]; RECQL4 (BioGRID) [PMID 29229926]; RHOA (BioGRID) [PMID 31871319].
IMPDH2 interacts with RNF20 (BioGRID) [PMID 35831314]; RNF4 (BioGRID) [PMID 29180619]; RNF40 (BioGRID) [PMID 35831314]; ROCK1 (BioGRID) [PMID 34079125]; RPA1 (BioGRID) [PMID 24332808]; RPA2 (BioGRID) [PMID 24332808]; RPA3 (BioGRID) [PMID 24332808]; RPL10 (BioGRID) [PMID 34079125]; RPL15 (BioGRID) [PMID 22939629]; RPLP0P6 (BioGRID) [PMID 22939629]; RPLP2 (BioGRID) [PMID 34079125]; RPS20 (BioGRID) [PMID 35831314]; RPS6 (BioGRID) [PMID 22939629]; RPS6KB1 (BioGRID) [PMID 35831314]; RUFY1 (BioGRID) [PMID 36282215]; S100A2 (BioGRID) [PMID 35831314]; SCARB2 (IntAct/BioGRID) [PMID 30833792]; SEC16A (IntAct/BioGRID) [PMID 26496610]; SEC23IP (BioGRID) [PMID 35831314]; SFN (BioGRID) [PMID 17361185]; SH3D19 (BioGRID) [PMID 34079125]; SH3KBP1 (IntAct/BioGRID) [PMID 26344197, 31980649]; SHTN1 (BioGRID) [PMID 35831314]; SIRT6 (BioGRID) [PMID 24169447]; SIRT7 (BioGRID) [PMID 22586326].
IMPDH2 interacts with SKA3 (BioGRID) [PMID 34079125]; SKP2 (IntAct/BioGRID) [PMID 26186194, 28514442, 33961781]; SLC16A11 (IntAct) [PMID 28666119]; SLC25A44 (IntAct/BioGRID) [PMID 26186194, 28514442, 33961781]; SLK (BioGRID) [PMID 35831314]; SMC2 (BioGRID) [PMID 34079125]; SMCR8 (IntAct/BioGRID) [PMID 26186194, 28514442, 33961781]; SMS (BioGRID) [PMID 35831314]; SNAI1 (BioGRID) [PMID 29331416]; SNAP29 (BioGRID) [PMID 34079125]; SNRPD2 (BioGRID) [PMID 35831314]; SNU13 (BioGRID) [PMID 26344197]; SNX2 (BioGRID) [PMID 26344197]; SNX6 (BioGRID) [PMID 26344197]; SOD1 (IntAct/BioGRID) [PMID 29128334]; SOX2 (IntAct/BioGRID) [PMID 23667531]; SPARC (BioGRID) [PMID 31536960]; SPART (BioGRID) [PMID 34079125]; SQSTM1 (BioGRID) [PMID 33545068, 34079125]; SRSF3 (BioGRID) [PMID 35831314]; STAT3 (IntAct/BioGRID) [PMID 32296183]; STAT5B (IntAct/BioGRID) [PMID 35140242]; STAU1 (BioGRID) [PMID 30948266]; STKLD1 (BioGRID) [PMID 26344197]; STMN1 (BioGRID) [PMID 34079125].
IMPDH2 interacts with STRAP (BioGRID) [PMID 35831314]; SUMO2 (BioGRID) [PMID 32786267]; SWAP70 (BioGRID) [PMID 34079125]; SYNJ1 (BioGRID) [PMID 34079125]; TAF4 (BioGRID) [PMID 35831314]; TENT5C (BioGRID) [PMID 32963011]; TEPSIN (IntAct/BioGRID) [PMID 26496610]; TES (BioGRID) [PMID 34079125]; TFCP2 (BioGRID) [PMID 31501420]; TGFB1 (BioGRID) [PMID 27684187]; TIPARP (BioGRID) [PMID 35439318]; TJP2 (BioGRID) [PMID 34079125]; TLX1 (IntAct/BioGRID) [PMID 35140242]; TNFRSF10D (IntAct) [PMID 17353931]; TNIK (IntAct) [PMID 17353931]; TNIP2 (BioGRID) [PMID 27609421]; TNRC6A (BioGRID) [PMID 34079125]; TOP2A (BioGRID) [PMID 35271311]; TPGS1 (BioGRID) [PMID 34079125]; TRAF2 (IntAct/BioGRID) [PMID 32296183]; TRIM25 (BioGRID) [PMID 29117863]; TRIM28 (BioGRID) [PMID 35831314]; TRIM67 (BioGRID) [PMID 36215168]; TRIM9 (BioGRID) [PMID 34079125]; TSN (BioGRID) [PMID 35831314].
IMPDH2 interacts with TSNAX (BioGRID) [PMID 35831314]; TTC28 (BioGRID) [PMID 34079125]; TTC4 (BioGRID) [PMID 35831314]; TTF2 (BioGRID) [PMID 34079125]; TTK (BioGRID) [PMID 34079125]; U2AF2 (BioGRID) [PMID 26641092]; UBA6 (BioGRID) [PMID 26344197]; UBB (BioGRID) [PMID 34079125]; UBE2M (BioGRID) [PMID 28581483]; UBE2O (BioGRID) [PMID 36273042]; UBQLN2 (BioGRID) [PMID 30442662]; UBQLN4 (IntAct/BioGRID/HPRD) [PMID 16713569]; UBR4 (BioGRID) [PMID 34079125]; UCHL3 (BioGRID) [PMID 26344197]; UFL1 (BioGRID) [PMID 32807901]; USP14 (BioGRID) [PMID 30425250]; USP15 (BioGRID) [PMID 34079125]; VDAC1 (IntAct/BioGRID) [PMID 29128334]; VHL (IntAct/BioGRID) [PMID 17353931]; VIRMA (BioGRID) [PMID 29507755]; VPS35L (BioGRID) [PMID 35831314]; WDR45 (BioGRID) [PMID 34079125]; WDR5 (BioGRID) [PMID 33022573]; WNK1 (BioGRID) [PMID 34079125]; WWOX (BioGRID) [PMID 30619736].
IMPDH2 interacts with XIAP (BioGRID) [PMID 34079125]; XPC (IntAct/BioGRID) [PMID 34591612]; XRCC3 (IntAct/BioGRID) [PMID 26496610]; YAP1 (BioGRID) [PMID 31501420]; YWHAB (BioGRID) [PMID 35831314]; ZRANB1 (BioGRID) [PMID 35944360].